dermatan sulfate proteoglycan biosynthetic process
Homo sapiens, Gene Ontology annotations

The chemical reactions and pathways resulting in the formation of dermatan sulfate proteoglycans, which consist of a core protein linked to a dermatan sulfate glycosaminoglycan. The dermatan sulfate chain is composed of the repeating disaccharide unit beta-(1,4)-D-hexuronic acid-beta-(1,3)-N-acetyl-D-galactosamine. Tthe former can be a mixture of sulfated and nonsulfated D-glucuronic and L-iduronic acids, and the latter can be O-sulfated. Dermatan sulfate chains are covalently linked to serine/threonine residues (O-linked) of the core protein via a tetrasaccharide linker sequence (xylose-galactose-galactose-glucuronate).

Identifier: GO:0050651
Synonyms: chondroitin sulfate B proteoglycan biosynthesis; chondroitin sulfate B proteoglycan biosynthetic process; dermatan sulfate proteoglycan anabolism; dermatan sulfate proteoglycan biosynthesis; dermatan sulfate proteoglycan formation; dermatan sulfate proteoglycan synthesis
Parent terms: is a proteoglycan biosynthetic process; is a dermatan sulfate proteoglycan metabolic process; is a protein O-linked glycosylation via xylose
Child terms with annotated genes: glycosaminoglycan-protein linkage region biosynthetic process (4)
Aspect: biological process
Evidence codes: IDA direct assay; IEA electronic annotation; IMP mutant phenotype; ISS sequence or structural similarity; TAS traceable author statement

Genes annotated directly (10):
- B3GALT6 (beta-1,3-galactosyltransferase 6): involved in, IMP PMID:23664118
- B3GAT3 (beta-1,3-glucuronyltransferase 3): acts upstream of or within, IDA PMID:21763480 | involved in, IMP PMID:25893793
- CHST12 (carbohydrate sulfotransferase 12): involved in, IDA PMID:10781601
- CHST14 (carbohydrate sulfotransferase 14): acts upstream of or within, IDA PMID:11470797 | involved in, TAS
- CHST15 (carbohydrate sulfotransferase 15): involved in, TAS
- CSGALNACT1 (chondroitin sulfate N-acetylgalactosaminyltransferase 1): involved in, ISS PMID:11788602
- CSGALNACT2 (chondroitin sulfate N-acetylgalactosaminyltransferase 2): involved in, IDA PMID:11788602; TAS PMID:11788602
- DSE (dermatan sulfate epimerase): involved in, IDA PMID:16505484; TAS; IEA
- DSEL (dermatan sulfate epimerase like): involved in, TAS; IEA
- UST (uronyl 2-sulfotransferase): involved in, IDA PMID:10187838; TAS

Further genes annotated to more specific terms (3):
XYLT1, XYLT2, B4GALT7
